negative regulation of synapse maturation
Bos taurus, Gene Ontology annotations

Any process that stops, prevents or reduces the frequency, rate or extent of synapse maturation.

Identifier: GO:2000297
Synonyms: negative regulation of synaptic maturation
Parent terms: is a negative regulation of developmental process; is a regulation of synapse maturation; is a negative regulation of synapse organization
Regulates: negatively regulates synapse maturation
Aspect: biological process
Evidence codes: IEA electronic annotation; ISS sequence or structural similarity

Genes annotated directly (2):
- NEUROD2 (neuronal differentiation 2): involved in, IEA
- ARHGEF15 (Rho guanine nucleotide exchange factor 15): involved in, ISS; IEA
